Relations of Homo sapiens CNTLN in curated interaction databases, through Pathway Commons

CNTLN interacts with ATG101 (BioGRID) [PMID 33961781]; BRCA1 (BioGRID) [PMID 22990118]; C18orf54 (IntAct/BioGRID) [PMID 32296183, 33961781]; CARNMT1 (BioGRID) [PMID 26186194, 33961781]; CEP135 (BioGRID) [PMID 34079125]; GOPC (IntAct/BioGRID) [PMID 28514442, 33961781]; HDAC6 (BioGRID) [PMID 23703321]; NDC80 (BioGRID) [PMID 34079125]; NINL (BioGRID) [PMID 28718761]; PCM1 (BioGRID) [PMID 34079125]; PPP5C (IntAct/BioGRID) [PMID 28330616]; PRSS12 (IntAct/BioGRID) [PMID 26496610]; RET (BioGRID) [PMID 34079125]; RFK (BioGRID) [PMID 32296183]; SOX2 (BioGRID) [PMID 34732716]; SP1 (BioGRID) [PMID 22266860]; STAU1 (BioGRID) [PMID 29395067]; TPM1 (IntAct/BioGRID) [PMID 26186194, 28514442, 33961781]; YWHAB (BioGRID) [PMID 35271311]; YWHAE (BioGRID) [PMID 35271311]; YWHAG (BioGRID) [PMID 35271311].